Organism: Mus musculus
Source: miEAA, GO Annotations indirect mature

microRNAs (52):
- mmu-miR-106a-5p
- mmu-miR-106b-5p
- mmu-miR-1192
- mmu-miR-129-5p
- mmu-miR-136-5p
- mmu-miR-149-5p
- mmu-miR-150-5p
- mmu-miR-17-5p
- mmu-miR-185-5p
- mmu-miR-19b-3p
- mmu-miR-200c-3p
- mmu-miR-20a-5p
- mmu-miR-20b-5p
- mmu-miR-223-3p
- mmu-miR-24-3p
- mmu-miR-26a-5p
- mmu-miR-27b-3p
- mmu-miR-297a-5p
- mmu-miR-297b-5p
- mmu-miR-297c-5p
- mmu-miR-301b-3p
- mmu-miR-30e-5p
- mmu-miR-327
- mmu-miR-339-3p
- mmu-miR-340-5p
- mmu-miR-342-3p
- mmu-miR-3473a
- mmu-miR-3473c
- mmu-miR-34b-5p
- mmu-miR-363-5p
- mmu-miR-465a-5p
- mmu-miR-465b-5p
- mmu-miR-465c-5p
- mmu-miR-466d-5p
- mmu-miR-466f-3p
- mmu-miR-466i-5p
- mmu-miR-466k
- mmu-miR-466l-3p
- mmu-miR-466l-5p
- mmu-miR-466m-3p
- mmu-miR-466o-3p
- mmu-miR-495-3p
- mmu-miR-5101
- mmu-miR-5116
- mmu-miR-592-5p
- mmu-miR-669n
- mmu-miR-696
- mmu-miR-758-3p
- mmu-miR-760-5p
- mmu-miR-882
- mmu-miR-9-5p
- mmu-miR-93-5p

microRNA set: regulation of NMDA receptor activity (GO:2000310)
